R8A(WBbt:0008396)
Caenorhabditis elegans, WormEnrichr library Anatomic Associations WormBase 2018

Set type: genes associated with an anatomical structure

Genes (27):
mab-3, ten-1, che-2, bbs-1, pkd-2, mec-6, eat-20, che-13, bbs-8, bbs-5, osm-5, dop-4, bbs-2, mab-20, lov-1, ldb-1, arl-6, ceh-13, unc-130, osm-12, mab-21, sop-3, dmd-3, ida-1, mab-23,
ins-2, arl-13
